formation of cytoplasmic translation initiation complex (GO:0001732)
Mus musculus, miEAA, GO Annotations indirect mature

microRNAs (2):
mmu-miR-5101, mmu-miR-669b-5p
